Gene set: cellsurvival
Species: Homo sapiens
Database: Harmonizome dataset GeneRIF Biological Term Annotations
Set type: biological term
Association: gene-biological term associations from literature-supported statements describing functions of genes
Measurement: association by literature curation

Genes (10):
NOTCH1, MFN1, TRIAP1, AR, MFN2, AKT1, MTOR, RPTOR, TNFRSF14, RICTOR
